Gene list: PMC9719461-41467 2022 35144 MOESM3 ESM.xlsx-Sup Figure 3-TP53 TP53
Species: Homo sapiens
Database: Enrichr library Rummagene transcription factors
Study: PMC9719461
Set type: gene sets mined from supplementary tables of open-access papers
Resource: https://rummagene.com/

Genes (52):
ALK, APC, AR, ARID1A, ATM, BRAF, BRCA1, BRCA2, CCND1, CDH1, CDK12, CDK4, CDKN2A, CHEK2, CTNNB1, DDR2, EGFR, ERBB2, ESR1, FANCA, FBXW7, FGFR1, FGFR2, GATA3, GNAS,
HNF1A, KEAP1, KIT, KRAS, MAPK3, MET, MLH1, MSH2, MSH6, MTOR, NF1, NFE2L2, NOTCH1, NTRK1, NTRK2, PDGFRA, PIK3CA, PTPN11, RAD51D, RAF1, RHOA, ROS1, SMAD4, SMO, STK11,
TERT, VHL
